GO term: neurotransmitter receptor transport to postsynaptic membrane
Species: Bos taurus
Database: Gene Ontology annotations
Description: The directed movement of neurotransmitter receptor to the postsynaptic membrane in transport vesicles.
Identifier: GO:0098969
Parent terms: is a receptor localization to synapse; is a neurotransmitter receptor transport to plasma membrane; is a regulation of postsynaptic membrane neurotransmitter receptor levels; is a protein localization to postsynaptic membrane; is a establishment of protein localization to postsynaptic membrane
Child terms with annotated genes: neurotransmitter receptor transport, endosome to postsynaptic membrane (6); exocytic insertion of neurotransmitter receptor to postsynaptic membrane (2)
Aspect: biological process
Evidence codes: IBA biological aspect of ancestor

Genes annotated directly (1):
- RAB8A (RAB8A, member RAS oncogene family): involved in, IBA

Further genes annotated to more specific terms (8):
- STX3 (syntaxin 3)
- ERBIN (erbb2 interacting protein)
- GRIP2 (glutamate receptor interacting protein 2)
- NSG1 (neuronal vesicle trafficking associated 1)
- RAB11A (RAB11A, member RAS oncogene family)
- LRRC7 (leucine rich repeat containing 7)
- SACM1L (SAC1 like phosphatidylinositide phosphatase)
- SCRIB (scribble planar cell polarity protein)
